Organism: Homo sapiens
Source: Harmonizome dataset COMPARTMENTS Text-mining Protein Localization Evidence Scores
Set type: cellular component
Association: protein-cellular component associations from automated text-mining of biomedical literature
Measurement: association by text-mining

Genes (154):
DLD, PDHA1, PDHX, DLAT, PDHB, OGDH, PDP2, PDHA2, PC, TKT, ACSS2, PDK4, INS, CS, PDK2, LIPT1, DLST, PDP1, BCKDK, PFKM, PKLR, PKM, TFEC, MDH1, IDH2,
MDH2, ATP5MG, ACSF2, NAA10, LDHA, PPARA, ACO2, GLDC, THTPA, IBA57, PAPSS1, NBL1, PPP1R1A, CPT1A, CRAT, NAT1, CD79A, MGAM, CRYZ, ASPRV1, NAT2, HIBCH, FOXO1, PPARG, NPTX2,
HK1, HADH, ACSS3, DBT, PPM1K, DHTKD1, HK2, BOLA3, ANKK1, SLC19A3, HIBADH, ACAA2, ZDHHC23, ACLY, PYGB, PYGL, PYGM, SLC25A11, ESRRA, ATP6V1D, SOX13, GAPDH, SP100, PFKL, KYAT1,
WFDC2, ACSS1, PIGR, CD4, GCG, ALDH6A1, DAND5, HSPD1, LDHAL6A, LIAS, ASPN, ADH5, GCSH, TGM2, HACL2, SLC19A2, ETFB, G6PD, AKAP4, TPI1, PANK1, GPR17, CUTA, CDKL5, NFU1,
THRB, SLC25A12, LSM14A, LRG1, SPAG11A, GCK, MICA, GLRX5, SPAG11B, ABCB7, SDHB, LDHB, ALB, KLK15, DDN, CHKB, PIR, ALPG, ALPL, ALPP, G6PC1, MMD, BCAT2, NDUFV1, HFM1,
SRSF5, ZNF79, PGLS, BCAT1, GSR, LST1, NDUFA5, SLC5A8, LDHAL6B, C1QTNF5, FASN, PCK2, ACSM1, GOT2, ASL, PDC, CCN1, RIPK4, GADD45A, CD1D, CD99, SIRT3, TYRO3, VCP, P4HB,
IRS1, STAT1, GUSB, CALR

Gene list: pyruvate dehydrogenase complex
Complex that carries out the oxidative decarboxylation of pyruvate to form acetyl-CoA; comprises subunits possessing three catalytic activities: pyruvate dehydrogenase (E1), dihydrolipoamide S-acetyltransferase (E2), and dihydrolipoamide dehydrogenase (E3). (Gene Ontology, GO_0045254)
